# MAP1LC3B

Organism: Homo sapiens
Source: miEAA, NPInter mature

microRNAs (84):
hsa-miR-34c-5p, hsa-miR-4291, hsa-miR-93-3p, hsa-miR-1182, hsa-miR-3150a-3p, hsa-miR-759, hsa-miR-15b-5p, hsa-miR-508-3p, hsa-miR-525-3p, hsa-miR-150-3p, hsa-miR-30a-3p, hsa-miR-181c-3p, hsa-miR-1225-3p, hsa-miR-302c-3p, hsa-miR-30e-3p, hsa-miR-130b-3p, hsa-miR-452-3p, hsa-miR-520a-3p, hsa-miR-532-3p, hsa-miR-519a-3p, hsa-miR-520c-3p, hsa-miR-342-3p, hsa-miR-199a-5p, hsa-miR-873-5p, hsa-miR-3188,
hsa-miR-1197, hsa-miR-302d-3p, hsa-miR-4330, hsa-miR-200b-3p, hsa-miR-195-3p, hsa-miR-3129-5p, hsa-miR-626, hsa-miR-518d-3p, hsa-miR-2276-3p, hsa-miR-2117, hsa-miR-30d-3p, hsa-miR-543, hsa-miR-4325, hsa-miR-33b-3p, hsa-miR-518f-3p, hsa-miR-34a-3p, hsa-miR-3143, hsa-miR-145-3p, hsa-miR-606, hsa-miR-215-5p, hsa-miR-299-3p, hsa-miR-181a-3p, hsa-miR-429, hsa-miR-424-5p, hsa-miR-449b-3p,
hsa-miR-30c-2-3p, hsa-miR-199b-5p, hsa-miR-222-3p, hsa-miR-526a-5p, hsa-miR-16-1-3p, hsa-miR-548c-3p, hsa-miR-193a-3p, hsa-miR-889-3p, hsa-miR-377-3p, hsa-miR-888-3p, hsa-miR-522-3p, hsa-miR-519c-3p, hsa-miR-519b-3p, hsa-miR-518e-3p, hsa-miR-3065-3p, hsa-miR-629-3p, hsa-miR-497-3p, hsa-miR-495-3p, hsa-miR-455-3p, hsa-miR-3138, hsa-miR-192-3p, hsa-miR-4256, hsa-miR-3171, hsa-miR-302b-3p, hsa-miR-30c-1-3p,
hsa-miR-1224-3p, hsa-miR-449a, hsa-miR-4269, hsa-miR-493-5p, hsa-miR-466, hsa-miR-523-3p, hsa-miR-936, hsa-miR-503-3p, hsa-miR-200c-3p
